GO term: G-protein alpha-subunit binding
Species: Mus musculus
Database: Gene Ontology annotations
Description: Binding to a G-protein alpha subunit. The alpha subunit binds a guanine nucleotide.
Identifier: GO:0001965
Synonyms: G-alpha protein subunit binding
Parent terms: is a protein binding
Aspect: molecular function
Evidence codes: IBA biological aspect of ancestor; IDA direct assay; IEA electronic annotation; IPI physical interaction; ISO sequence orthology; ISS sequence or structural similarity

Genes annotated directly (17):
- Adgrv1 (adhesion G protein-coupled receptor V1): enables, IDA PMID:24962568; IBA
- Ccdc88a (coiled coil domain containing 88A): enables, ISS; IEA; ISO
- Ccdc88c (coiled-coil domain containing 88C): enables, ISS; IEA; ISO
- F2r (coagulation factor II thrombin receptor): enables, IDA PMID:20215560
- F2rl1 (F2R like trypsin receptor 1): enables, IDA PMID:20215560
- Gas2l2 (growth arrest-specific 2 like 2): enables, IPI with UniProtKB:P38405 PMID:23994616; IPI with UniProtKB:P50148 PMID:23994616; IPI with UniProtKB:P63092 PMID:23994616; IPI with UniProtKB:Q14344 PMID:23994616
- Gpsm1 (G-protein signalling modulator 1 (AGS3-like, C. elegans)): enables, IBA; ISO
- Gpsm2 (G-protein signalling modulator 2 (AGS3-like, C. elegans)): enables, IPI with UniProtKB:P63096 PMID:22952234; IBA; IEA
- Htr2b (5-hydroxytryptamine (serotonin) receptor 2B): enables, ISS; IEA; ISO
- Nucb1 (nucleobindin 1): enables, ISS; ISO
- Nucb2 (nucleobindin 2): enables, ISS; ISO
- Oprm1 (opioid receptor, mu 1): enables, ISS; IBA; IEA; ISO
- Plcd4 (phospholipase C, delta 4): enables, ISS; ISO
- Rgs22 (regulator of G-protein signalling 22): enables, IEA; IBA; ISO; ISO (has input Gna11) PMID:18703424; 2 more
- Rgs7 (regulator of G protein signaling 7): enables, ISS; ISO; IEA
- Ric8a (RIC8 guanine nucleotide exchange factor A): enables, IDA PMID:22114146; ISO; IBA; IEA
- Ric8b (RIC8 guanine nucleotide exchange factor B): enables, IDA PMID:16754875; IDA PMID:21467038; IDA PMID:22114146; IBA; 1 more

Genes annotated directly: enables, ISO; IEA (5):
- Drd1 (dopamine receptor D1)
- Igf2r (insulin-like growth factor 2 receptor)
- Lpar1 (lysophosphatidic acid receptor 1)
- Lpar3 (lysophosphatidic acid receptor 3)
- Ppp5c (protein phosphatase 5, catalytic subunit)

Genes annotated directly: enables, ISO (15):
Crhr1, Adrb2, Myh9, Rgs4, Pkd1l2, Rgs19, Rgs8, Drd5, Igf1r, Gria1, Rgs12, Kcnj6, Sash1, Htr1a, Gnas

Genes annotated directly: enables, IEA; ISO (6):
Rgs10, Rgs14, Npy2r, Drd2, Rgs2, Rgs1
